# HP_FRONTOTEMPORAL_DEMENTIA

Organism: Homo sapiens
Source: MSigDB 2026.2.Hs, Human Phenotype Ontology

Frontotemporal dementia. A dementia associated with degeneration of the frontotemporal lobe and clinically associated with personality and behavioral changes such as disinhibition, apathy, and lack of insight. The hallmark feature of frontotemporal dementia is the presentation with focal syndromes such as progressive language dysfunction, or aphasia, or behavioral changes characteristic of frontal lobe disorders. [https://orcid.org/0000-0002-0736-9199, PMID:24966676]

Members (48):
- TMEM106B (transmembrane protein 106B)
- DCTN1 (dynactin subunit 1)
- GRN (granulin precursor)
- APP (amyloid beta precursor protein)
- FUS (FUS DNA/RNA binding protein)
- PFN1 (profilin 1)
- GLT8D1 (glycosyltransferase 8 domain containing 1)
- ANXA11 (annexin A11)
- CFAP410 (cilia and flagella associated protein 410)
- GLE1 (GLE1 RNA export mediator)
- TREM2 (triggering receptor expressed on myeloid cells 2)
- FIG4 (FIG4 phosphoinositide 5-phosphatase)
- PSEN2 (presenilin 2)
- ZFYVE26 (zinc finger FYVE-type containing 26)
- SQSTM1 (sequestosome 1)
- OPTN (optineurin)
- TUBA4A (tubulin alpha 4a)
- CCNF (cyclin F)
- TBK1 (TANK binding kinase 1)
- NEK1 (NIMA related kinase 1)
- CHMP2B (charged multivesicular body protein 2B)
- CYLD (CYLD lysine 63 deubiquitinase)
- PRPH (peripherin)
- PSEN1 (presenilin 1)
- ANG (angiogenin)
- TARDBP (TAR DNA binding protein)
- TIA1 (TIA1 cytotoxic granule associated RNA binding protein)
- PLA2G6 (phospholipase A2 group VI)
- ERBB4 (erb-b2 receptor tyrosine kinase 4)
- ATXN2 (ataxin 2)
- SOD1 (superoxide dismutase 1)
- DAO (D-amino acid oxidase)
- NEFH (neurofilament heavy chain)
- MATR3 (matrin 3)
- PRKAR1B (protein kinase cAMP-dependent type I regulatory subunit beta)
- HNRNPA2B1 (heterogeneous nuclear ribonucleoprotein A2/B1)
- VAPB (VAMP associated protein B and C)
- TAF15 (TATA-box binding protein associated factor 15)
- UBQLN2 (ubiquilin 2)
- TOMM40 (translocase of outer mitochondrial membrane 40)
- CHCHD10 (coiled-coil-helix-coiled-coil-helix domain containing 10)
- C9orf72 (C9orf72-SMCR8 complex subunit)
- MAPT (microtubule associated protein tau)
- HNRNPA1 (heterogeneous nuclear ribonucleoprotein A1)
- UNC13A (unc-13 homolog A)
- LRP12 (LDL receptor related protein 12)
- VCP (valosin containing protein)
- SORL1 (sortilin related receptor 1)

Exact source: HP:0002145
